IRF3 (interferon regulatory factor 3)
Homo sapiens, ChEA3 tissue library, all tissues

Content: genes co-expressed with the factor in samples of this tissue

Co-expressed genes (300):
ARHGEF1, TMC6, HDAC10, TYK2, ARHGAP45, TMEM259, ARHGAP4, CSK, GRK2, ABCA7, ANAPC2, LRCH4, LENG8, TBC1D10C, EML3, TMC8, TNFRSF14, STAT6, TRABD, GRK6, CTDSP1, TCIRG1, CCDC88B, INO80E, DNM2,
PARP10, ACAP1, DENND1C, RASGRP2, CARD11, RASAL3, SNRNP70, SH2B1, SH3BP1, PPP6R1, TAF1C, DCAF15, NBEAL2, NOP53, RNF166, CORO1A, CLASRP, SUN2, MLLT6, GAK, SHKBP1, SAP25, SIPA1, OGFR, ATP2A3,
PILRB, DENND4B, EEF1D, ANO9, CARMIL2, GPSM3, ENGASE, ARHGEF18, NLRC5, WASH2P, ZNF865, SLC12A9, CYBC1, HLA-A, RHOT2, MAN2C1, TEPSIN, CYBA, ARHGAP27, CSNK1G2, NPEPL1, TRAPPC14, LIMD2, FBXW5, FBRS,
RPL28, STXBP2, KMT2B, PPP1R12C, UNC13D, CYTH1, GMIP, FAM193B, SLC38A10, PACS1, SYMPK, MOGS, NDOR1, FMNL1, HDAC7, CD37, ZMIZ2, SIGIRR, AKNA, IL4R, CRTC2, TUBGCP6, ANXA11, CAPN15, PRKD2,
HLA-B, RNF44, MED25, MYO1G, SEPTIN9, PARVG, ABHD17A, WAS, PSD4, PNPLA6, ARRDC1, RGS14, REXO1, TGFB1, FBXL6, RIN3, DUS1L, EHBP1L1, DPP7, DBNL, MAP3K11, MYO15B, SBNO2, XAB2, GNB2,
PIK3CD, WDR81, PTPN6, DGKQ, TMEM63A, ARHGAP30, EVL, STK11, LMF2, UBA7, EFHD2, MED15, ATP13A1, DGKZ, AP5Z1, AP1G2, GGA3, EIF3G, HCLS1, ADGRE5, RNF167, MAP4K1, FAM53B, PBXIP1, TNK2,
PKN1, TFEB, SASH3, ARAP1, RPS6KA1, SF3A2, STX10, ZNF276, ADAM8, ANKRD13D, PLCB2, TLE5, LSP1, PITPNM1, ARFGAP1, MIB2, ARRB2, ARAF, CORO7, PRR12, INTS1, PFKL, MOB3A, USF2, ALDH16A1,
UNC93B1, CPSF1, GLI4, SH3GLB2, ZAP70, HLA-E, DEF6, SART1, NAPRT, SF1, CLCN7, U2AF2, WASH6P, POLD4, FGD3, RAC2, MAPK8IP3, VASP, IDUA, GNAI2, MINK1, SYVN1, RPS6KA4, SGSM3, UPF1,
SEPTIN1, FAAP100, MBOAT7, FASTK, LRP10, INPPL1, POLRMT, SCAF1, RARA, MYO9B, ATXN2L, CIC, MED16, MBD6, INTS11, IRF9, PGGHG, RABEP2, ZNF316, TYMP, PTK2B, TAP1, LGALS9, BTBD2, CUL9,
KLF13, SBF1, HLA-C, AMDHD2, PBX2, KDM2A, CAPN1, IMPDH1, BAX, KLF2, PPP1R18, UBALD2, NADK, CORO1B, SIN3B, SLC2A4RG, CDC42SE1, MVP, KLF16, ABTB1, CCND3, ADCY7, C11orf21, NUP210, DHX34,
PHRF1, ERF, PPM1M, PXN, SELENOO, R3HDM4, MKNK2, HSF1, CDC25B, SYNGR2, LFNG, MGAT1, RTEL1, AKAP17A, CSNK1D, ZFTRAF1, ACADVL, MZF1, CNOT3, NADSYN1, SELPLG, ARHGAP9, RAB43, TRADD, SLC75A1,
ARPC1B, TAGLN2, IKBKG, PCNX3, MICAL1, BTN3A1, EGLN2, CCDC88C, NR1H2, BCL9L, LAPTM5, CCM2, KIAA2013, NCLN, LIME1, MROH1, MAP2K2, GTPBP6, FCMR, CDC37, JAK3, FKBP8, PIEZO1, CD19, RGL2
